Transcription factor: BRD1 (bromodomain containing 1) (part 1 of 3)
Species: Homo sapiens
Database: TFLink, small- and large-scale evidence

Targets (7338):
AAAS, AADAT, AAMDC, AANAT, AAR2, AARS1, AARS2, AARSD1, AASDH, AASS, ABAT, ABCA3, ABCA5, ABCA7, ABCB10, ABCB6, ABCC4, ABCC5, ABCD1, ABCD3, ABCE1, ABCF2, ABCG4, ABCG5, ABCG8,
ABHD10, ABHD11, ABHD12, ABHD13, ABHD14A-ACY1, ABHD14B, ABHD15, ABHD16A, ABHD17B, ABHD18, ABHD3, ABHD5, ABHD6, ABI1, ABI2, ABITRAM, ABL1, ABL2, ABLIM1, ABLIM2, ABLIM3, ABR, ABRACL, ABRAXAS2, ABT1,
ABTB1, ABTB2, ABTB3, ACAA1, ACAA2, ACAD10, ACAD11, ACAD8, ACAD9, ACADL, ACADM, ACADSB, ACAP3, ACAT1, ACBD3, ACBD4, ACBD5, ACBD6, ACCS, ACE, ACER2, ACIN1, ACKR2, ACLY, ACO1,
ACO2, ACOT11, ACOT13, ACOT7, ACOT8, ACOX1, ACOX3, ACP1, ACP2, ACP7, ACSF2, ACSL3, ACSL4, ACSS3, ACTA2, ACTB, ACTMAP, ACTN1, ACTN3, ACTN4, ACTR10, ACTR1A, ACTR2, ACTR3, ACTR3B,
ACTR3C, ACTR5, ACVR1, ACVR1C, ACVR2A, ACY1, ACY3, ACYP1, ACYP2, ADA, ADAM10, ADAM17, ADAM22, ADAM33, ADAM9, ADAMTS12, ADAMTS19, ADAMTS3, ADAMTS5, ADAMTS9, ADAMTSL4, ADAP2, ADAR, ADAT1, ADAT2,
ADCK2, ADCY2, ADCY3, ADCY6, ADCY7, ADCY9, ADCYAP1, ADD1, ADGRA3, ADGRE3, ADGRF3, ADGRG6, ADGRL1, ADGRL3, ADGRV1, ADH5, ADHFE1, ADI1, ADK, ADM, ADO, ADORA1, ADORA2A, ADPRM, ADPRS,
ADRA2A, ADRB1, ADRM1, ADSL, ADSS1, AEBP2, AFF1, AFF4, AFG1L, AFG2A, AFG2B, AFMID, AGAP1, AGAP3, AGBL2, AGBL3, AGFG1, AGFG2, AGK, AGL, AGMAT, AGO3, AGO4, AGPAT2, AGPAT3,
AGPAT5, AGPS, AGRN, AHCTF1, AHCYL2, AHI1, AHNAK2, AHSA1, AHSA2P, AIDA, AIFM1, AIFM2, AIG1, AIMP1, AIMP2, AIRIM, AJM1, AJUBA, AK1, AK2, AK4, AK5, AK6, AK7, AK9,
AKAP1, AKAP10, AKAP11, AKAP3, AKAP5, AKAP7, AKAP8L, AKAP9, AKIP1, AKIRIN2, AKR1A1, AKR1D1, AKR7A2, AKT3, ALAD, ALCAM, ALDH16A1, ALDH1L1, ALDH2, ALDH3A2, ALDH4A1, ALDH5A1, ALDH6A1, ALDOA, ALG1,
ALG11, ALG12, ALG13, ALG14, ALG2, ALG3, ALG5, ALG6, ALG8, ALKBH1, ALKBH2, ALKBH3, ALKBH4, ALKBH6, ALPK1, ALX1, ALYREF, AMACR, AMBRA1, AMD1, AMDHD1, AMDHD2, AMFR, AMIGO2, AMMECR1L,
AMN1, AMOTL2, AMPD3, AMZ2, ANAPC10, ANAPC11, ANAPC13, ANAPC16, ANAPC2, ANAPC5, ANAPC7, ANKAR, ANKFY1, ANKH, ANKHD1, ANKHD1-EIF4EBP3, ANKIB1, ANKLE2, ANKMY1, ANKMY2, ANKRA2, ANKRD10, ANKRD11, ANKRD12, ANKRD13B,
ANKRD13C, ANKRD13C-DT, ANKRD13D, ANKRD16, ANKRD17, ANKRD18A, ANKRD23, ANKRD24, ANKRD26, ANKRD28, ANKRD31, ANKRD33B, ANKRD34A, ANKRD37, ANKRD39, ANKRD40, ANKRD42, ANKRD46, ANKRD49, ANKRD52, ANKRD54, ANKS1A, ANKS1B, ANKZF1, ANO10,
ANO2, ANO5, ANO6, ANO8, ANP32B, ANP32E, ANTXR2, ANTXRL, ANXA11, ANXA2R, ANXA4, AOPEP, AP1AR, AP1G2, AP1S2, AP1S3, AP2B1, AP3B1, AP3D1, AP3M1, AP3S1, AP4B1, AP4E1, AP4M1, AP4S1,
AP5B1, AP5M1, AP5S1, AP5Z1, APAF1, APBA1, APBB1, APBB2, APBB3, APC, APC2, APEH, APELA, APEX1, API5, APIP, APLF, APOBEC3D, APOLD1, APP, APPBP2, APRT, APTX, AQP11, AQR,
ARAP1, ARAP2, ARB2A, ARCN1, AREL1, ARF1, ARF3, ARF6, ARFGAP1, ARFGAP2, ARFGEF1, ARFGEF2, ARFGEF3, ARFIP1, ARFIP2, ARFRP1, ARGLU1, ARHGAP1, ARHGAP11B, ARHGAP12, ARHGAP20, ARHGAP21, ARHGAP22, ARHGAP27, ARHGAP31,
ARHGAP32, ARHGAP4, ARHGAP40, ARHGAP42, ARHGAP44, ARHGAP45, ARHGAP5, ARHGAP9, ARHGDIA, ARHGEF1, ARHGEF11, ARHGEF12, ARHGEF17, ARHGEF3, ARHGEF37, ARHGEF40, ARHGEF5, ARHGEF7, ARID1B, ARID2, ARID3A, ARID3B, ARID4A, ARID4B, ARID5A,
ARIH1, ARIH2, ARIH2OS, ARK2N, ARL1, ARL13B, ARL15, ARL16, ARL2, ARL2-SNX15, ARL3, ARL4A, ARL5B, ARL6, ARL6IP1, ARL6IP5, ARL6IP6, ARL8A, ARL8B, ARMC1, ARMC5, ARMC6, ARMC7, ARMC9, ARMCX4,
ARMH1, ARMH3, ARMH4, ARNT2, ARPC1A, ARPC1B, ARPC3, ARPC4-TTLL3, ARPC5, ARPC5L, ARPIN, ARPIN-AP3S2, ARRB1, ARRDC3, ARRDC4, ARSA, ARSD, ARSJ, ARSK, ART5, ARV1, ASAH1, ASAP1, ASAP2, ASB13,
ASB3, ASB6, ASB7, ASCC1, ASCC3, ASF1A, ASF1B, ASH1L, ASH2L, ASIC1, ASL, ASNS, ASPHD1, ASPHD2, ASPSCR1, ASXL1, ATAD2, ATAD2B, ATAD3A, ATAD3B, ATAD5, ATE1, ATF1, ATF2, ATF3,
ATF4, ATF5, ATF6, ATF7IP2, ATG10, ATG12, ATG13, ATG16L2, ATG2A, ATG2B, ATG3, ATG4A, ATG4B, ATG4C, ATG7, ATG9A, ATIC, ATL1, ATL2, ATM, ATMIN, ATOX1, ATP10D, ATP11A, ATP11B,
ATP13A2, ATP13A4, ATP1B3, ATP2B1, ATP2C1, ATP5F1A, ATP5F1B, ATP5F1C, ATP5F1D, ATP5F1E, ATP5IF1, ATP5MC2, ATP5ME, ATP5MF, ATP5MF-PTCD1, ATP5MG, ATP5MK, ATP5PB, ATP5PD, ATP5PF, ATP6AP1, ATP6AP1L, ATP6V0A2, ATP6V1A, ATP6V1B2,
ATP6V1C1, ATP6V1D, ATP6V1E2, ATP6V1F, ATP6V1G1, ATP6V1H, ATP7B, ATP8A1, ATP8B1, ATP8B3, ATP8B4, ATPAF2, ATPSCKMT, ATR, ATRAID, ATRIP, ATRN, ATRNL1, ATRX, ATXN1L, ATXN2, ATXN2L, ATXN7, ATXN7L1, ATXN7L3,
ATXN7L3B, AUNIP, AUP1, AURKA, AURKB, AUTS2, AVEN, AVPR1A, AXIN1, AXIN2, AZIN1, AZIN2, B2M, B3GALNT1, B3GALNT2, B3GALT5, B3GALT6, B3GAT1, B3GLCT, B3GNT2, B3GNT5, B3GNT9, B4GALNT3, B4GALNT4, B4GALT1,
B4GALT5, B4GALT6, B4GALT7, B4GAT1, B9D1, B9D2, BABAM1, BACE1, BAD, BAG2, BAG4, BAG5, BAHCC1, BANF1, BAP1, BAP18, BARX1, BAZ2B, BBC3, BBIP1, BBOF1, BBS1, BBS4, BBS9, BBX,
BCAM, BCAP29, BCAP31, BCAR1, BCAR3, BCAS2, BCAS3, BCAT1, BCAT2, BCCIP, BCDIN3D, BCKDHA, BCL11A, BCL11B, BCL2, BCL2L1, BCL2L11, BCL2L12, BCL2L13, BCL3, BCL6, BCL9L, BCLAF1, BCORL1, BCS1L,
BDNF, BEAN1, BECN1, BEGAIN, BEND3, BEND4, BEND6, BEND7, BET1, BET1L, BEX3, BFAR, BFSP1, BHLHE41, BHMT2, BICD1, BICDL1, BICDL2, BICRA, BICRAL, BIRC2, BIRC3, BIRC6, BIVM, BIVM-ERCC5,
BKGD, BLCAP, BLM, BLMH, BLOC1S3, BLOC1S5-TXNDC5, BLOC1S6, BLTP2, BLTP3A, BLTP3B, BLVRA, BLVRB, BLZF1, BMP2K, BMP4, BMP8A, BMP8B, BMPR1A, BMPR2, BMS1, BNC1, BNIP1, BNIP3L, BOC, BOD1L1,
BOLA1, BOLA3, BOP1, BORA, BORCS5, BORCS8, BPGM, BPNT2, BPTF, BRAP, BRCA1, BRCA2, BRCC3, BRD1, BRD10, BRD2, BRD7, BRD8, BRD9, BRF1, BRF2, BRI3, BRI3BP, BRICD5, BRINP3,
BRIP1, BRIX1, BRK1, BRME1, BRMS1, BROX, BRPF1, BRPF3, BSCL2, BSG, BTAF1, BTBD10, BTBD6, BTBD7, BTBD9, BTD, BTF3, BTF3L4, BTG1, BTG2, BTK, BUB1, BUB3, BUD13, BUD23,
BUD31, BYSL, BZW1, BZW2, C10orf143, C11orf24, C11orf68, C11orf71, C11orf98, C12orf60, C13orf42, C14orf119, C14orf39, C15orf40, C16orf46, C16orf54, C16orf95, C17orf100, C17orf75, C18orf54, C19orf38, C19orf47, C19orf48P, C19orf53, C19orf73,
C1orf141, C1orf159, C1orf174, C1orf21, C1orf232, C1orf50, C1orf53, C1orf54, C1orf56, C1orf74, C1QBP, C1QTNF6, C1RL, C21orf58, C21orf91, C22orf23, C22orf39, C22orf46P, C2CD2, C2CD2L, C2CD3, C2CD5, C2orf15, C2orf42, C2orf68,
C2orf76, C2orf81, C2orf92, C3orf38, C3orf52, C4orf33, C4orf36, C4orf46, C5orf15, C5orf22, C5orf34, C5orf47, C6orf120, C6orf132, C6orf141, C6orf52, C6orf62, C8G, C8orf34, C8orf44, C8orf58, C8orf76, C9orf40, C9orf43, C9orf72,
C9orf78, C9orf85, CA11, CA13, CA2, CA7, CAAP1, CAB39, CAB39L, CABLES1, CABYR, CACFD1, CACHD1, CACNA1C, CACNA1S, CACNB2, CACNB3, CACNB4, CACTIN, CADM1, CADM4, CADPS, CADPS2, CAGE1, CALB2,
CALCOCO1, CALM1, CALM2, CALM3, CALN1, CALR3, CALU, CAMK1, CAMK1D, CAMK2D, CAMK2N1, CAMK2N2, CAMKK2, CAMKMT, CAMLG, CAMSAP1, CAMSAP2, CAMTA1, CAND1, CANX, CAP1, CAPN1, CAPN10, CAPN5, CAPNS1,
CAPRIN1, CAPRIN2, CAPS2, CAPZA1, CAPZB, CARF, CARHSP1, CARINH, CARMIL1, CARS2, CASC3, CASKIN2, CASP3, CASP7, CASP9, CASTOR3P, CASZ1, CAT, CATSPERD, CAVIN3, CBFA2T2, CBLL1, CBLN3, CBR3, CBR4,
CBX2, CBX3, CBX4, CBX5, CBY1, CC2D1A, CC2D1B, CC2D2B, CCDC102A, CCDC102B, CCDC107, CCDC110, CCDC112, CCDC117, CCDC121, CCDC122, CCDC124, CCDC126, CCDC127, CCDC134, CCDC137, CCDC138, CCDC14, CCDC140, CCDC148,
CCDC15, CCDC157, CCDC163, CCDC170, CCDC171, CCDC174, CCDC18, CCDC186, CCDC191, CCDC25, CCDC28A-AS1, CCDC28B, CCDC3, CCDC30, CCDC38, CCDC40, CCDC43, CCDC47, CCDC51, CCDC57, CCDC61, CCDC62, CCDC66, CCDC7, CCDC71,
CCDC71L, CCDC77, CCDC78, CCDC83, CCDC85B, CCDC85C, CCDC86, CCDC87, CCDC88A, CCDC88C, CCDC91, CCDC92, CCDC97, CCN1, CCN3, CCNB1, CCNB1IP1, CCNC, CCND1, CCND2, CCND3, CCNE2, CCNF, CCNG1, CCNG2,
CCNI, CCNJ, CCNK, CCNL1, CCNL2, CCNO, CCNT1, CCNT2, CCP110, CCPG1, CCRL2, CCSER1, CCT3, CCT5, CCT6A, CCT6B, CCT8, CD164, CD200, CD24, CD274, CD2AP, CD300H, CD320, CD46,
CD72, CD80, CD9, CD99L2, CDADC1, CDC123, CDC14A, CDC14B, CDC20, CDC20B, CDC23, CDC25A, CDC25B, CDC25C, CDC26, CDC27, CDC37L1, CDC40, CDC42, CDC42BPA, CDC42BPB, CDC42EP3, CDC42SE1, CDC45, CDC50A,
CDC6, CDC7, CDC73, CDCA2, CDCA3, CDCA5, CDCA7, CDCA8, CDCP1, CDH13, CDH24, CDH3, CDHR3, CDK1, CDK11A, CDK12, CDK13, CDK14, CDK17, CDK19, CDK2, CDK20, CDK4, CDK5, CDK5RAP1,
CDK6, CDK7, CDK8, CDK9, CDKAL1, CDKL3, CDKN1B, CDKN2A, CDKN2AIP, CDKN2C, CDNF, CDPF1, CDS1, CDV3, CDX2, CEBPA, CEBPZ, CEBPZOS, CECR2, CELF1, CELF2, CELF4, CELSR2, CEMIP2, CEMP1,
CENATAC, CENPA, CENPB, CENPBD1P, CENPC, CENPH, CENPI, CENPK, CENPL, CENPN, CENPO, CENPP, CENPQ, CENPS, CENPT, CENPU, CENPW, CEP104, CEP112, CEP131, CEP135, CEP152, CEP162, CEP170, CEP19,
CEP192, CEP250, CEP290, CEP350, CEP43, CEP44, CEP55, CEP57, CEP57L1, CEP63, CEP70, CEP76, CEP78, CEP83, CEP95, CEPT1, CERK, CERS2, CERT1, CES2, CES3, CETN2, CETN3, CFAP184, CFAP20,
CFAP210, CFAP276, CFAP298, CFAP298-TCP10L, CFAP410, CFAP418, CFAP43, CFAP52, CFAP57, CFAP61, CFAP69, CFAP96, CFAP97, CFAP97D1, CFAP99, CFDP1, CFL2, CFLAR, CGAS, CGGBP1, CGNL1, CGREF1, CGRRF1, CH25H, CHAC1,
CHAC2, CHAF1A, CHAF1B, CHAMP1, CHCHD1, CHCHD3, CHCHD4, CHCHD5, CHCT1, CHD1, CHD2, CHD7, CHD8, CHD9, CHDH, CHEK1, CHERP, CHFR, CHKA, CHKB-CPT1B, CHLSN, CHML, CHMP1A, CHMP1B, CHMP2B,
CHMP4A, CHMP4B, CHMP4C, CHMP5, CHN1, CHN2, CHORDC1, CHPF, CHPF2, CHRAC1, CHRNA5, CHRNA7, CHRNE, CHST2, CHST3, CHSY1, CHTF18, CHTF8, CHUK, CHURC1-FNTB, CIAO1, CIAO2A, CIAO2B, CIAPIN1, CIART,
CIB1, CIB2, CILK1, CINP, CIP2A, CIPC, CIRBP, CIRSR, CISD1, CIT, CITED2, CKAP2, CKAP2L, CKAP4, CKLF, CKLF-CMTM1, CKS2, CLASP1, CLASP2, CLASRP, CLCC1, CLCN2, CLCN3, CLCN6, CLCN7,
CLDN1, CLDN6, CLDN7, CLHC1, CLIC4, CLIP1, CLIP2, CLMB, CLMN, CLN8, CLNS1A, CLOCK, CLPX, CLSPN, CLSTN1, CLTB, CLTC, CLTCL1, CLVS2, CMBL, CMC4, CMPK1, CMSS1, CMTM4, CMTM8,
CMTR1, CNBD2, CNBP, CNDP2, CNGA1, CNGA4, CNIH3, CNMD, CNN3, CNNM2, CNNM3, CNOT12, CNOT2, CNOT4, CNOT6L, CNOT7, CNOT8, CNOT9, CNP, CNPPD1, CNPY4, CNST, CNTD1, CNTRL, CNTROB,
COA1, COA3, COA4, COA5, COA6, COA7, COA8, COBL, COBLL1, COG1, COG4, COG6, COG7, COG8, COL11A1, COL12A1, COL13A1, COL25A1, COL27A1, COL4A1, COLGALT2, COMMD1, COMMD10, COMMD2, COMMD3,
COMMD3-BMI1, COMMD6, COMMD9, COMT, COPA, COPB2, COPE, COPG1, COPG2, COPS2, COPS4, COPS5, COPS6, COPS7B, COPZ1, COQ10A, COQ10B, COQ3, COQ4, COQ5, COQ8B, COQ9, CORO1B, CORO1C, CORO2A,
CORO2B, COTL1, COX10, COX11, COX15, COX16, COX20, COX4I1, COX5B, COX6C, COX8A, COXFA4, CPAP, CPD, CPEB2, CPEB3, CPLANE1, CPLANE2, CPNE2, CPNE3, CPNE7, CPNE8, CPQ, CPS1, CPSF1,
CPSF2, CPSF3, CPSF4, CPSF7, CPTP, CRABP2, CRACD, CRACDL, CRADD, CRAT, CRBN, CREB1, CREB3, CREB3L2, CREB3L4, CREB5, CREBBP, CREBL2, CREBRF, CREBZF, CREG1, CRELD1, CRELD2, CRIM1, CRIPAK,
CRIPT, CRIPTO, CRKL, CRLF1, CRLF3, CRLS1, CRNKL1, CROCC, CROT, CRPPA, CRTAP, CRTC1, CRYBG3, CRYGN, CRYL1, CRYZ, CRYZL1, CSAD, CSGALNACT2, CSKMT, CSMD3, CSNK1A1, CSNK1G2, CSNK1G3, CSNK2A2,
CSPP1, CSRNP2, CSTF1, CSTF2, CSTF2T, CSTF3, CSTPP1, CT62, CTBP2, CTBS, CTC1, CTCF, CTDNEP1, CTDSP1, CTDSP2, CTDSPL, CTH, CTNNA1, CTNS, CTSC, CTSV, CTTN, CTTNBP2, CTTNBP2NL, CTU1,
CTU2, CUEDC1, CUL2, CUL3, CUL4A, CUL4B, CUL9, CUX1, CWC15, CWC22, CWC27, CWF19L1, CXCL12, CXCL16, CXCL2, CXCL3, CXCR4, CXorf38, CXorf58, CXXC4, CXXC5, CYB561, CYB561A3, CYB561D1, CYB561D2,
CYB5A, CYB5B, CYB5D1, CYB5D2, CYB5R4, CYB5R5, CYBRD1, CYCS, CYFIP2, CYP1A1, CYP20A1, CYP26B1, CYP26C1, CYP27C1, CYP2E1, CYP2S1, CYP39A1, CYP46A1, CYP4V2, CYSRT1, CYTH1, CYTH3, CZIB, DAAM1, DAAM2,
DAB2IP, DACH1, DAD1, DAGLA, DAGLB, DALRD3, DAO, DAP, DAP3, DAPK1, DAPK3, DARS2, DAZAP1, DBF4, DBF4B, DBI, DBNDD2, DBNL, DBT, DCAF11, DCAF13, DCAF16, DCAF17, DCAF4, DCAF5,
DCAF6, DCAF7, DCAF8, DCAKD, DCBLD2, DCDC2, DCHS2, DCLRE1A, DCLRE1B, DCP1A, DCP1B, DCPH1, DCPS, DCTD, DCTN5, DCTN6, DCUN1D2, DCUN1D3, DCUN1D4, DCUN1D5, DDI2, DDIAS, DDIT4, DDR1, DDX11,
DDX17, DDX18, DDX19A, DDX19B, DDX21, DDX24, DDX25, DDX28, DDX31, DDX3X, DDX41, DDX42, DDX46, DDX47, DDX49, DDX5, DDX50, DDX51, DDX52, DDX54, DDX55, DDX56, DDX59, DDX6, DECR1,
DECR2, DEDD, DEDD2, DEF6, DEFB129, DELE1, DEMA1, DENND2A, DENND2B, DENND2C, DENND4A, DENND4B, DENND5A, DENND6A, DENND6B, DEPDC1B, DEPDC4, DEPDC5, DERL2, DERL3, DERPC, DESI1, DESI2, DET1, DFFB,
DGAT1, DGCR6L, DGCR8, DGKE, DGKQ, DGLUCY, DGUOK, DHCR24, DHCR7, DHDDS, DHDH, DHFR, DHFR2, DHPS, DHRS1, DHRS12, DHRS13, DHRS3, DHRS4, DHTKD1, DHX15, DHX29, DHX30, DHX35, DHX36,
DHX38, DHX40, DHX57, DIAPH3, DIDO1, DIMT1, DIO1, DIP2A, DIPK1A, DIPK2A, DIS3, DIS3L, DISC1, DKK3, DKKL1, DLAT, DLC1, DLEU1, DLG1, DLG2, DLG4, DLGAP5, DLST, DLX1, DLX2,
DLX4, DMAC2L, DMAP1, DMC1, DMGDH, DMKN, DMRT3, DMRTA1, DMRTA2, DMTF1, DMTN, DMXL2, DNA2, DNAAF1, DNAAF10, DNAAF11, DNAAF19, DNAAF2, DNAAF5, DNAAF6, DNAAF8, DNAH11, DNAH2, DNAH3, DNAI3,
DNAI4, DNAI7, DNAJA1, DNAJB1, DNAJB11, DNAJB14, DNAJB4, DNAJB6, DNAJB9, DNAJC13, DNAJC16, DNAJC17, DNAJC19, DNAJC2, DNAJC22, DNAJC24, DNAJC25, DNAJC25-GNG10, DNAJC27, DNAJC3, DNAJC30, DNAJC5, DNAJC7, DNAJC9, DNAL1,
DNASE1, DNASE1L1, DNLZ, DNM1, DNM2, DNMT1, DNMT3A, DNMT3B, DNPH1, DNTTIP1, DNTTIP2, DOCK1, DOCK4, DOCK5, DOCK7, DOCK8, DOCK9, DOK1, DOK4, DOK6, DOLK, DOLPP1, DONSON, DOP1A, DORIP1,
DPAGT1, DPF1, DPH1, DPH2, DPH3, DPH5, DPH6, DPH7, DPM1, DPP3, DPP8, DPPA4, DPY19L3, DPY19L4, DPY30, DPYSL2, DPYSL3, DR1, DRAM1, DRAM2, DRAP1, DRAXIN, DRC10, DRC3, DRC4,
DRC8, DRC9, DRG2, DROSHA, DSC2, DSCC1, DSE, DSN1, DST, DSTN, DSTYK, DTL, DTWD1, DTX3L, DTX4, DTYMK, DUS1L, DUS4L, DUSP1, DUSP10, DUSP11, DUSP12, DUSP16, DUSP18, DUSP19,
DUSP2, DUSP4, DUSP5, DUSP6, DUT, DVL2, DVL3, DYNC1I2, DYNC1LI1, DYNC1LI2, DYNC2I1, DYNC2I2, DYNC2LI1, DYNLL1, DYNLRB1, DYNLT1, DYNLT2B, DYRK2, DYRK3, DZANK1, DZIP3, E2F3, E2F4, E2F5, E2F6,
E2F7, E2F8, E4F1, EAF1, EAF2, EAPP, EARS2, EBAG9, EBF2, EBNA1BP2, EBPL, ECE1, ECHDC1, ECHDC2, ECI2, ECPAS, EDC4, EDF1, EDNRA, EDNRB, EEA1, EEF1A1, EEF1AKMT1, EEF1AKMT2, EEF1AKMT4-ECE2,
EEF1B2, EEF1E1, EEF1G, EEF2, EEFSEC, EEIG1, EEIG2, EFCAB11, EFCAB14, EFCAB5, EFCAB6, EFCAB7, EFEMP2, EFHB, EFHC1, EFHD2, EFL1, EFNA1, EFNA5, EFNB1, EFR3A, EGFR, EGLN1, EGLN3, EGR3,
EHBP1, EHBP1L1, EHD4, EHHADH, EHMT1, EID2B, EIF1AD, EIF1B, EIF2A, EIF2AK1, EIF2AK2, EIF2AK3, EIF2AK4, EIF2B1, EIF2B2, EIF2B4, EIF2B5, EIF2D, EIF2S1, EIF3A, EIF3E, EIF3G, EIF3H, EIF3I, EIF3J,
EIF3K, EIF3M, EIF4A1, EIF4A2, EIF4A3, EIF4B, EIF4E1B, EIF4E2, EIF4EBP2, EIF4ENIF1, EIF4G1, EIF4G2, EIF4H, EIF5, EIF5B, EIPR1, ELAPOR1, ELAVL1, ELAVL2, ELF2, ELFN2, ELK3, ELK4, ELL3, ELMOD1,
ELMOD2, ELMOD3, ELOA, ELOB, ELOF1, ELOVL1, ELOVL7, ELP1, ELP2, ELP4, ELP5, ELP6, EMC1, EMC2, EMC3, EMC4, EMC6, EMC8, EMC9, EMD, EME1, EME2, EMG1, EML5, EML6,
EMP1, EMSY, EMX1, EMX2, EN1, ENAH, ENC1, ENDOD1, ENDOG, ENDOV, ENGASE, ENO1, ENO3, ENO4, ENOPH1, ENPP3, ENPP4, ENSA, ENTPD4, ENTPD7, ENTR1, ENTREP1, ENY2, EOGT, EP400P1,
EPB41L4B, EPC1, EPC2, EPG5, EPHA2, EPHA3, EPHA4, EPHA7, EPHB2, EPHB4, EPHX1, EPHX4, EPM2AIP1, EPN1, EPN3, EPRS1, EPS8, ERAP1, ERBB2, ERBIN, ERC1, ERCC3, ERCC6L2, ERCC8, ERFE,
ERFL, ERG28, ERGIC3, ERH, ERI2, ERI3, ERICH6, ERLEC1, ERLIN2, ERMAP, ERMARD, ERMP1, ERP29, ERP44, ERRFI1, ERV3-1, ESAM, ESCO2, ESF1, ESR2, ESRP1, ESRRG, ESS2, ESYT1, ESYT2,
ETAA1, ETF1, ETFA, ETFB, ETFDH, ETFRF1, ETHE1, ETV1, ETV3, ETV5, EVA1C, EVX1, EWSR1, EXD1, EXD2, EXD3, EXO1, EXO5, EXOC2, EXOC3, EXOC3L1, EXOC4, EXOC5, EXOC8, EXOSC1,
EXOSC10, EXOSC3, EXOSC4, EXOSC5, EXOSC6, EXOSC7, EXOSC8, EXOSC9, EXT1, EXTL2, EYA1, EYA4, EZH2, EZR, F11R, F3, F8, FA2H, FAABTP, FAAH, FAAP24, FABP3, FADS1, FADS2, FAF1,
FAF2, FAHD1, FAHD2A, FAIM, FAM110A, FAM111A, FAM111B, FAM114A2, FAM117B, FAM120A, FAM120A2P, FAM120AOS, FAM131A, FAM131B, FAM133B, FAM13A, FAM13B, FAM149B1, FAM151B, FAM161A, FAM161B, FAM162A, FAM168A, FAM168B, FAM169A,
FAM171A1, FAM171A2, FAM174B, FAM174C, FAM184A, FAM187A, FAM193A, FAM199X, FAM204A, FAM216A, FAM219A, FAM219B, FAM221A, FAM222A, FAM222B, FAM227A, FAM227B, FAM228B, FAM229B, FAM234A, FAM241B, FAM24B, FAM32A, FAM3A, FAM43A,
FAM47E, FAM53C, FAM76B, FAM78A, FAM81A, FAM89B, FAM8A1, FAM91A1, FAN1, FANCA, FANCB, FANCC, FANCD2, FANCG, FANCI, FANCL, FANCM, FANK1, FAR2, FARP1, FARS2, FAS, FASN, FASTK, FASTKD3,
FASTKD5, FAU, FAXC, FAXDC2, FBF1, FBH1, FBN2, FBN3, FBXL12, FBXL13, FBXL14, FBXL17, FBXL18, FBXL3, FBXL5, FBXL7, FBXL9P, FBXO10, FBXO11, FBXO15, FBXO2, FBXO21, FBXO22, FBXO28, FBXO30,
FBXO31, FBXO36, FBXO38, FBXO4, FBXO42, FBXO44, FBXO45, FBXO46, FBXO48, FBXO5, FBXO7, FBXO8, FBXW11, FBXW2, FBXW4, FBXW7, FBXW8, FBXW9, FCF1, FCHO2, FCSK, FDFT1, FDX2, FDXR, FEM1B,
FEN1, FERMT1, FERMT2, FERRY3, FEV, FEZF1, FEZF2, FGD3, FGD6, FGF11, FGF12, FGF18, FGF5, FGF9, FGFBP3, FGFR1OP2, FGFR2, FGFR3, FGGY, FH, FHIP1A, FHIP1B, FHIP2A, FIBCD1, FIGN,
FIMP1, FIP1L1, FIRRM, FIS1, FITM2, FKBP10, FKBP11, FKBP14, FKBP15, FKBP3, FKBP4, FKBP5, FKBP7, FKRP, FKTN, FLCN, FLI1, FLII, FLOT1, FLOT2, FLT3LG, FLVCR1, FLVCR2, FLYWCH1, FLYWCH2,
FMC1, FMNL2, FMO5, FN1, FN3K, FNBP1L, FNBP4, FNDC3A, FNDC8, FNIP1, FNIP2, FNTA, FOS, FOXA3, FOXB1, FOXB2, FOXD1, FOXF1, FOXH1, FOXJ2, FOXK2, FOXL1, FOXL2NB, FOXM1, FOXN2,
FOXN3, FOXO1, FOXO3, FOXO4, FOXO6, FOXP1, FOXP2, FOXP4, FOXRED1, FOXRED2, FRA10AC1, FRAS1, FRAT2, FRMD5, FRMD8, FRS2, FRS3, FRYL, FSAF1, FSIP1, FST, FSTL5, FTCDNL1, FTH1, FTL,
FUBP1, FUBP3, FUCA1, FUCA2, FURIN, FUS, FUT4, FUT9, FUZ, FXYD5, FXYD7, FYCO1, FYN, FYRD1, FYTTD1, FZD1, FZD2, FZD3, FZD4, FZD5, FZD6, FZD7, FZD8, G0S2, G2E3,
G3BP1, G3BP2, G6PC3, G6PD, GAA, GAB1, GABARAP, GABARAPL1, GABBR1, GABPA, GABPB1, GABPB2, GABRA2, GAD1, GAD2, GADD45A, GADD45B, GADD45G, GADD45GIP1, GAK, GALK2, GALNS, GALNT1, GALNT10, GALNT11,
GALNT12, GALNT17, GALNT18, GALNT4, GALNT6, GALNT7, GALR2, GALT, GAN, GANC, GAPDH, GAPVD1, GARIN1B, GARS1, GART, GAS1, GAS2, GAS2L3, GASK1A, GATA2, GATA3, GATA6, GATAD1, GATAD2A, GATAD2B,
GATB, GATC, GATD1, GATM, GBA2, GCA, GCAT, GCFC2, GCHFR, GCKR, GCLM, GCM2, GCN1, GCNT2, GDAP1, GDAP2, GDE1, GDF5, GDF7, GDF9, GDI2, GDPD5, GDPGP1, GEM, GEMIN5,
GEMIN6, GEMIN7, GEMIN8, GEN1, GFER, GFI1, GFI1B, GFM2, GFOD1, GFOD2, GFPT1, GFRA2, GFUS, GGA3, GGCT, GGCX, GGH, GGN, GGPS1, GID4, GID8, GIGYF1, GIN1, GINS1, GINS4,
GIPC1, GIPC2, GIT1, GJC1, GK, GK5, GLA, GLB1L, GLB1L3, GLCCI1, GLCE, GLE1, GLG1, GLI3, GLI4, GLMN, GLMP, GLO1, GLRX3, GLRX5, GLS, GLT8D1, GLT8D2, GLUD1, GLUL,
GLYCTK, GLYR1, GMCL1, GMDS, GMEB2, GMFB, GMFG, GMIP, GMPPA, GMPPB, GMPR, GMPR2, GNA11, GNA13, GNA14, GNAI3, GNAL, GNAQ, GNAS, GNAT2, GNB1, GNB1L, GNB4, GNG10, GNG3,
GNG4, GNL2, GNL3, GNPAT, GNPDA1, GNPDA2, GNPTG, GNS, GOLGA1, GOLGA2, GOLGA3, GOLGA4, GOLGA8A, GOLGA8B, GOLGB1, GOLM1, GOLPH3, GOLPH3L, GOLT1B, GOPC, GORAB, GOSR1, GOSR2, GOT1, GOT2,
GPALPP1, GPAT4, GPATCH11, GPATCH2, GPATCH3, GPATCH4, GPATCH8, GPBP1, GPBP1L1, GPC2, GPC4, GPCPD1, GPHN, GPLD1, GPN1, GPN2, GPN3, GPR107, GPR137, GPR137C, GPR143, GPR15, GPR153, GPR160, GPR161
